Set: Cardiac rupture
Species: Homo sapiens
Database: Enrichr library Rare Diseases GeneRIF Gene Lists
Set type: genes associated with a disease
Resource: https://www.ncbi.nlm.nih.gov/gene/about-generif

Genes (119):
KRAS, HPGD, MIF, SMAD2, MAPK3, MMP1, FOLH1, OLR1, MMP2, GZMB, MMP13, MPO, CX3CL1, GP1BA, TSPYL2, ADIPOQ, MIR155, MMP9, BGN, STAT3, TLR7, RARRES2, PTX3, TNC, CD47,
ADAMTS4, XPC, DRD1, MICU2, SERPINE1, APOA1, CCL5, MIR146A, CDH2, CD36, HSPA1B, IL6ST, CYBA, GCDH, CCN2, F13A1, IL17A, TGFB3, LEP, ACKR2, IFIH1, MMP3, ITGB2, GP6, TTN,
COL4A2, BRAF, NPPB, TNNT2, VKORC1, MIR210, TGFBI, CCL2, REG3A, AHNAK, PGF, CCL3, ADAM17, MYLK, ANXA2, HDAC3, MMP14, REN, VWF, MSR1, MIR150, MMP7, NEIL3, LPA, FN1,
LCN2, PEPD, IL6R, IL33R, PCSK9, TGFB2, RGS1, ITGB3, HMGB1, CCN4, PAPPA, MIR181B1, TIMP3, S100A10, MAPK1, KISS1R, SMAD4, SHC1, ELN, PMM2, CD40LG, TNF, FBN1, CXCL8, ICAM1,
KISS1, CRP, RETN, PLA2G7, VCAM1, IL10, TSPO, PRF1, THBS2, PLIN2, IL6, FERMT3, TIMP2, CTSS, POSTN, TNMD, VEGFA, SERPINF2, LGALS3
